Set: abnormal total fat pad weight
Species: Mus musculus (genes given as human orthologs)
Database: Harmonizome dataset MPO Gene-Phenotype Associations
Description: anomaly in average total weight of the fat pad compared to controls (Mammalian Phenotype Ontology, MP_0020130)
Link: http://www.informatics.jax.org/searches/Phat.cgi?id=MP:0020130
Set type: phenotype
Association: gene-phenotype associations from phenotyping studies of knockout mice
Measurement: association by various assays depending on phenotype

Genes (25):
CCL13, OCA2, MECP2, PROX1, FSHR, FOXP2, PPARG, AGR2, RBL1, ADIPOQ, NPY2R, JUND, BMAL1, IL18, NPY, EIF3M, PLIN1, PTGS2, ALOX5, RDH16, ATF4, PDE10A, SAT1, LPL, PRCP
